# Stevens-Johnson syndrome ORPHA:36426

Organism: Homo sapiens
Source: Enrichr library Orphanet Augmented 2021
Set type: genes associated with a disease
Resource: http://www.orphadata.org/

Genes (102):
- SLAMF6 (SLAM family member 6)
- DOK2 (docking protein 2)
- SASH3 (SAM and SH3 domain containing 3)
- DOCK2 (dedicator of cytokinesis 2)
- CYTH4 (cytohesin 4)
- ITGAL (integrin subunit alpha L)
- CD48 (CD48 molecule)
- NCF1C (neutrophil cytosolic factor 1C (pseudogene))
- SLAMF1 (signaling lymphocytic activation molecule family member 1)
- NCF4 (neutrophil cytosolic factor 4)
- NLRC5 (NLR family CARD domain containing 5)
- TASL (TLR adaptor interacting with endolysosomal SLC15A4)
- GIMAP5 (GTPase, IMAP family member 5)
- CD74 (CD74 molecule)
- NCF1B (neutrophil cytosolic factor 1B (pseudogene))
- IL16 (interleukin 16)
- CCR2 (C-C motif chemokine receptor 2)
- MYO1F (myosin IF)
- FERMT3 (FERM domain containing kindlin 3)
- TIPE2 (TNF alpha induced protein 8 like 2)
- ALOX5AP (arachidonate 5-lipoxygenase activating protein)
- TRAC (T cell receptor alpha constant)
- RNASE6 (ribonuclease A family member 6)
- GMFG (glia maturation factor gamma)
- LAPTM5 (lysosomal protein transmembrane 5)
- RASAL3 (RAS protein activator like 3)
- RCSD1 (RCSD domain containing 1)
- PARVG (parvin gamma)
- LAIR1 (leukocyte associated immunoglobulin like receptor 1)
- SNX20 (sorting nexin 20)
- NCKAP1L (NCK associated protein 1 like)
- PIK3CG (phosphatidylinositol-4,5-bisphosphate 3-kinase catalytic subunit gamma)
- FGR (FGR proto-oncogene, Src family tyrosine kinase)
- CD2 (CD2 molecule)
- LY86 (lymphocyte antigen 86)
- CYTIP (cytohesin 1 interacting protein)
- GPSM3 (G protein signaling modulator 3)
- TMC8 (transmembrane channel like 8)
- CD244 (CD244 molecule)
- LTB (lymphotoxin beta)
- MYO1G (myosin IG)
- LGALS9 (galectin 9)
- TRAF3IP3 (TRAF3 interacting protein 3)
- CD3E (CD3 epsilon subunit of T-cell receptor complex)
- IL2RG (interleukin 2 receptor subunit gamma)
- CTSS (cathepsin S)
- CSF2RB (colony stimulating factor 2 receptor subunit beta)
- CCR5 (C-C motif chemokine receptor 5)
- CD53 (CD53 molecule)
- NKG7 (natural killer cell granule protein 7)
- EVI2B (ecotropic viral integration site 2B)
- TAGAP (T cell activation RhoGTPase activating protein)
- PIK3R5 (phosphoinositide-3-kinase regulatory subunit 5)
- HCST (hematopoietic cell signal transducer)
- TNFRSF1B (TNF receptor superfamily member 1B)
- HLA-B (major histocompatibility complex, class I, B)
- ARHGDIB (Rho GDP dissociation inhibitor beta)
- AIF1 (allograft inflammatory factor 1)
- CEACAM21 (CEA cell adhesion molecule 21)
- ARHGAP9 (Rho GTPase activating protein 9)
- RASSF5 (Ras association domain family member 5)
- IRAG2 (inositol 1,4,5-triphosphate receptor associated 2)
- GIMAP6 (GTPase, IMAP family member 6)
- S1PR4 (sphingosine-1-phosphate receptor 4)
- CD84 (CD84 molecule)
- LSP1 (lymphocyte specific protein 1)
- CD52 (CD52 molecule)
- TYROBP (transmembrane immune signaling adaptor TYROBP)
- SELPLG (selectin P ligand)
- AOAH (acyloxyacyl hydrolase)
- PTPN7 (protein tyrosine phosphatase non-receptor type 7)
- APBB1IP (amyloid beta precursor protein binding family B member 1 interacting protein)
- GIMAP2 (GTPase, IMAP family member 2)
- SAMSN1 (SAM domain, SH3 domain and nuclear localization signals 1)
- IRF8 (interferon regulatory factor 8)
- SELL (selectin L)
- PLEK (pleckstrin)
- CD300A (CD300a molecule)
- PTPRC (protein tyrosine phosphatase receptor type C)
- ITGB2 (integrin subunit beta 2)
- CORO1A (coronin 1A)
- LCP2 (lymphocyte cytosolic protein 2)
- GIMAP8 (GTPase, IMAP family member 8)
- GPR65 (G protein-coupled receptor 65)
- VNN2 (vanin 2)
- PSTPIP1 (proline-serine-threonine phosphatase interacting protein 1)
- NCF1 (neutrophil cytosolic factor 1)
- JAML (junction adhesion molecule like)
- HCLS1 (hematopoietic cell-specific Lyn substrate 1)
- IKZF1 (IKAROS family zinc finger 1)
- ARHGAP30 (Rho GTPase activating protein 30)
- ARHGAP25 (Rho GTPase activating protein 25)
- CD86 (CD86 molecule)
- P2RY10 (P2Y receptor family member 10)
- IL10RA (interleukin 10 receptor subunit alpha)
- WAS (WASP actin nucleation promoting factor)
- LILRB2 (leukocyte immunoglobulin like receptor B2)
- BIN2 (bridging integrator 2)
- SLA (Src like adaptor)
- DPEP2 (dipeptidase 2)
- ITGB7 (integrin subunit beta 7)
- CD37 (CD37 molecule)
